# columnar/cuboidal epithelial cell development

Organism: Homo sapiens
Source: miEAA, miRPathDB GO Biological process mature

microRNAs (11):
- hsa-miR-125a-5p
- hsa-miR-145-5p
- hsa-miR-195-5p
- hsa-miR-203a-3p
- hsa-miR-22-3p
- hsa-miR-302b-5p
- hsa-miR-302d-5p
- hsa-miR-320c
- hsa-miR-34b-5p
- hsa-miR-424-5p
- hsa-miR-494-3p
